Organism: Mus musculus
Source: Alliance of Genome Resources disease annotations
Evidence codes: IEA electronic annotation

Associated genes (4):
- 4933427D14Rik (RIKEN cDNA 4933427D14 gene): implicated via orthology, IEA based on KIAA0753 (Hsa)
- Tmem231 (transmembrane protein 231): implicated via orthology, IEA based on tmem-231 (Cel)
- Zrsr2 (zinc finger (CCCH type), RNA binding motif and serine/arginine rich 2): implicated via orthology, IEA based on ZRSR2 (Hsa)
- Zrsr2-ps1 (zinc finger (CCCH type), RNA binding motif and serine/arginine rich 2, pseudogene 1): implicated via orthology, IEA based on ZRSR2 (Hsa)

Further genes annotated to more specific terms (12):
Rab34, Intu, Cplane1, Nek1, Ddx59, Ift57, Tbc1d32, Tctn3, C2cd3, Tmem107, Ofd1, Scnm1

Disease: orofaciodigital syndrome
A syndrome that is characterized by malformations of the face, oral cavity, and digits.
Identifier: DOID:4501
Synonyms: dysplasia linguofacialis; Gorlin Psaume syndrome; oral-facial-digital syndrome; orodigitofacial dysostosis; orodigitofacial syndrome; oro-facio-digital syndrome
Parent terms: is a dysostosis; is a syndrome; is a Sex Chromosome Disorders; is a Multiple Abnormalities; is a Craniofacial Abnormalities
Child terms with annotated genes: orofaciodigital syndrome I (1); orofaciodigital syndrome IV (1); orofaciodigital syndrome V (1); Joubert syndrome with orofaciodigital defect (1); orofaciodigital syndrome IX (1); orofaciodigital syndrome XIV (1); orofaciodigital syndrome II (1); orofaciodigital syndrome XIX (1); orofaciodigital syndrome XVIII (1); orofaciodigital syndrome XX (1); orofaciodigital syndrome XVI (1); orofaciodigital syndrome XVII (1)
